Organism: Mus musculus
Source: Enrichr library Allen Brain Atlas
Set type: genes expressed above or below the brain average in a brain structure
Resource: http://www.brain-map.org/

Up-regulated or higher (301):
Aamp Abat Acadsb Adam21 Adam30 Adcy7 Afp Aimp1 AKR1C4 Aldoc Alk Alpk3 Amotl1 Anapc4 Ankrd2 Ap1g2 Ap4m1 Hap1 Apln Arhgap27 Arl10 Arvcf Asl Ate1 Atoh1
Atp5if1 Avp Baiap3 Bank1 Bex4 Blcap Brd1 C11ORF85 C16ORF52 C20ORF194 C2ORF47 C5ORF42 C7ORF43 C9ORF171 Calb2 Canx Capza1 Ccl24 Cct4 Cct5 Cd180 Cd200 Cd99l2 Cdc7 Cdk18
Cdk5rap3 Cib2 Cish Clcn5 Clec4g Clu Col2a1 Colec11 Coro2a Crybg2 Ctxn2 Cybb Cyp1a1 CYP2J2 Dapl1 Dars2 Ddx39a Ddx55 Dock6 Donson Dpysl2 Drc10 Dync2h1 Dync2li1 Dynlrb1
Ece2 Ecel1 Eef2kmt Epm2aip1 Epo Erg Ern1 Erp29 Esr1 Esr2 Exoc3l2 Fads2 FAM127C Fam149a Fap Fbxo10 Fbxo17 Fezf1 Fhl1 Fmnl3 Fxyd6 Gabrq Gad2 Gal Galns
Galnt5 Galr1 Gap43 Glg1 Glp1r Gnai2 Gnb3 Gpld1 Gpr101 Gpr17 Gpr50 Gpx3 Gramd1a Grb10 Grem1 Grin3a Grtp1 Gtf2h2 Ngb Hcrt Hdac11 Hip1r Hoga1 Hoxa10 Hoxb8
Hspe1 Ifit1 Igfbpl1 Il13ra2 Il27ra Isl1 Itga10 Itih3 KIAA1024L Klf4 L1cam Lgals12 Lin28b Lin9 Lmod3 LOC102288414 LOC728392 Lrrc10 Lrrc15 Lsm2 Ly96 Magel2 Magohb Mapt Marco
Mbd6 Mcfd2 Mesd Mospd2 Mpv17l2 Msh4 Mttp Mtx2 N4bp1 Nags Ndn Ndrg2 Nenf Neu2 Nkain2 Nnat Nova1 Nrsn2 Nsfl1c Obscn Oit3 OR1I1 Ormdl1 Otp Oxt
Pacc1 Pak1ip1 Parp4 Parp8 Pax6 Pcdh17 Pcdh8 Pcsk1 Pcsk1n Pdgfra Pdxk Pfdn5 Pgam1 Pgrmc1 Phf13 Pik3ip1 Plekhb2 Plin4 Pmch Pnma8b Pnoc Podxl2 Polr1d Pramel13 Prap1
Prelid1 Prkar1b Prkch Prmt2 Prpsap2 Psme1 Psmg1 Pspn Ptch1 Rab27b Rbm34 Rcn1 Rcn2 Rd3 Rev3l Rfc5 Rimklb Ring1 Rit2 Rpl13 Rpl13a Rpl14 Rpl30 Rpl3l Rps11
Rps12 Rps21 Rps26 Rps27a Rrp7a RSPH3 Rtl3 Rufy2 Rxfp3 Sars1 Sdha Selp Sema4g Serinc4 Setdb1 Sgo2a Six3 Slc13a5 Slc16a5 Slc1a4 Slc37a1 Slitrk6 Smad5 Spint2 Ssr4
St3gal4 Stard3nl Syce3 Sypl2 Tbc1d10c Tex22 Tfcp2 Tfr2 Th Thsd1 Timp2 Tkt Tll2 Tln2 Tlr9 Tmem106c Tmem89 Tmx1 Tmx4 Top3a Tpo Tra2b Trh Trhr Trim66
Tro Tsn Tyrp1 Ubl4b Ucn3 Unc93a Usp11 Usp27x Usp29 Vps28 Wdr35 Wdr6 Wfdc5 Wnt16 Wsb1 Xirp2 Xpc Xpr1 Xrra1 Zbtb5 Zcchc12 Zdbf2 Zmym5 ZNF23 ZNF362
ZNF519

Down-regulated or lower (300):
A4gnt, Aadacl4, Acbd7, Acp3, Acsm4, Actl7a, Actr6, Adam18, Agbl1, Alox5ap, Ambn, Amn, Ankle1, Ankrd12, Anxa10, Apoa2, Apol8, Apool, Arhgap30, Armc3, Ascc1, Asgr1, Atp10b, Atp6v1g3, B3gnt3,
Banf2, Barx1, Bdkrb1, Bzw2, C10ORF107, C19ORF40, C19ORF67, C2ORF40, C3, C8b, C8ORF59, Ccdc121, Ccdc157, Ccdc33, Ccl25, CCL3L3, Ccno, Ccr8, Cd2, Cd40lg, Cdc42bpg, Cdk5, Cfap251, Cfl2, Chlsn,
Clcnkb, Clec12b, Clec5a, Cln8, Cox18, Cpa2, Cps1, Crybb2, Csf3, Ctbs, Cwf19l1, Cyb5d2, CYP2C8, CYP4A11, Def6, Dna2, Dnai1, Dock8, Dpy19l4, Dtl, Duoxa2, Dusp29, Epha2, Etfb, F2rl3,
F7, Fam111a, Fam171a2, Fam178b, FAM90A1, Fbxo24, Fbxo30, Fhip1a, Fmo5, Fndc8, Fsip1, Garin5b, Gbp6, Ggt6, Gk, Gk5, Gldn, Gmppb, Gna13, Gpr18, Gprasp3, Grhpr, Harbi1, Hepacam2, Heph,
Hes2, Hk3, Hltf, Hmgcl, Hspb1, Htra1, Ier5, Igfals, Igfbp6, Ikzf4, Il31ra, Inhbc, Ints5, Irak4, Itgb4, Izumo3, Kcnn1, Kcnu1, KIAA0196, KIAA1522, Kif16b, Kif6, Klhl6, Kyat3, Lactb,
Lamtor3, Ldlrad3, Lin28a, Lipc, Lipi, LOC101928761, Lrrn4, Lrguk, Lrrc1, Lrrc10b, Lrrc56, Lrrtm3, Lsr, Lyl1, Mageb18, Maml3, Manbal, Mapk14, Mc1r, Mecr, Mettl4, Mex3a, Mix23, Mllt10, Mlx,
Mlxip, Mrc2, Mrpl41, Mrrf, Ms4a5, Mthfd1, Mtpap, Mustn1, Mybphl, Myo5b, Mysm1, Ndufa1, Ndufaf4, Nek3, Neto2, Nfkbid, Nlrp12, Nme8, Nmrk2, Nqo2, Nrap, Nrn1l, Nt5c1a, Nudt6, Nup214,
Ocstamp, Olfm4, OR11A1, Or4e2, Or51d1, Or6b1, Osm, Osr1, Otop1, Oxa1l, P4ha3, Pabir2, Panx3, Paqr9, Parp10, Pate2, Pcgf3, Pcyt1a, Pdlim4, Pdzk1ip1, Pex26, Pf4, Pibf1, Pigo, Pin4,
Pinx1, Pkib, Pno1, Poll, Polr1f, Polr2h, Pomt1, Pop1, Pop7, Prdm15, Prrg2, Psd4, Psenen, Psmg2, Ptpmt1, Rab3ip, Rab4b, Rasef, Rbmx, Rbpj, Rdm1, Recql4, Rgs14, Rhod, Rnf19a,
Rpf1, Rpia, Rtl4, Rwdd4a, Rxfp4, S100a3, Satl1, Scfd2, Septin12, Serpina10, Serpina5, Spic, Serpind1, Sertad3, Sesn2, Sf3b3, Sgms2, Sgpp2, Slc22a12, Slc25a46, Slc41a2, Slc45a2, Slc4a1, Smad3, Smpdl3b,
Snai3, Sntn, Snx17, Soat1, Spry3, Stab2, Stard13, Sucnr1, Supt7l, Taf5l, Tatdn3, Tcaf2, Tdg, Thap1, Tmem239, Tmem37, Tmem60, Tmem95, Tnfsf18, Tnni2, Trib2, Trim33, Trim47, Tut4, Ubac1,
Ubqln3, Ubr7, Ubxn8, Upk1b, Usp44, Utp14a, Vnn1, Vwde, Wdfy2, Wdr27, Wrn, Zar1, Zbtb11, Zc3h4, Zdhhc3, Zfand5, Zfp422, Zfp474, Zfp580, Zfp691, Zfp770, Zmym1, ZNF438, ZNF559-ZNF177, Zwilch

Gene set: Paraventricular hypothalamic nucleus, descending division
